Antaresia childreni: curated Gene Ontology annotations
Source: UniProt-GOA
Evidence codes: ISS sequence or structural similarity

mitochondrial inner membrane (cellular component, GO:0005743)
- MT-CYB (Cytochrome b): located in, ISS
